GO term: potassium:chloride symporter activity
Species: Saccharomyces cerevisiae S288C
Database: Gene Ontology annotations
Description: Enables the transfer of a solute or solutes from one side of a membrane to the other according to the reaction: K+(out) + Cl-(out) = K+(in) + Cl-(in).
Identifier: GO:0015379
Parent terms: is a potassium ion transmembrane transporter activity; is a chloride:monoatomic cation symporter activity
Aspect: molecular function
Evidence codes: IBA biological aspect of ancestor; IMP mutant phenotype

Genes annotated directly (1):
- VHC1 (Vhc1p): enables, IMP PMID:23022132; IBA
